Organism: Xenopus laevis
Source: Xenbase phenotype annotations

Genes whose perturbation gives this phenotype (1):
- fto.L (FTO alpha-ketoglutarate dependent dioxygenase L homeolog): morpholino injection PMID:33761320

Phenotype: abnormal determination of left/right symmetry in alimentary system
An abnormality of the determination of left/right symmetry in alimentary system.
Identifier: XPO:0133395
